Disease: Tracheal Stenosis
Species: Homo sapiens
Database: DisGeNET, all sources
UMLS: C0040583
Class: Disease or Syndrome

Score 0.1 to 0.3 (25):
DRD1, COL2A1, DHCR7, FBN1, FOXI1, FLNA, FLNB, HOXD13, IDUA, KCNJ10, LTBP3, PCNT, SLC26A4, RMRP, MAP3K7, WNT3, ADAMTSL2, EBP, GRIP1, AFF4, CHD7, FRAS1, HYLS1, RSPO2, FREM2

Score below 0.1, mostly text-mined (5):
- TGFB1 (transforming growth factor beta 1)
- FGF10 (fibroblast growth factor 10)
- CXCL8 (C-X-C motif chemokine ligand 8)
- TBX5 (T-box transcription factor 5)
- TBX4 (T-box transcription factor 4)
